Organism: Homo sapiens
Source: Rat Genome Database disease ontology annotations
Further genes annotated only to more specific terms: 2428
Evidence codes: IEP expression pattern

Genes annotated directly (2):
- MSLN (mesothelin): IEP PMID:17276942
- SLC7A5 (solute carrier family 7 member 5): disease progression, IEP PMID:24890221

Disease: bile duct carcinoma
A bile duct cancer that has material basis in abnormally proliferating cells derives from epithelial cells.
Identifier: DOID:4897
Parent terms: is a carcinoma; is a bile duct cancer
Child terms with annotated genes: bile duct adenocarcinoma (2430)
